AGS
Homo sapiens, Harmonizome dataset CCLE Cell Line Gene CNV Profiles

Set type: cell line
Association: gene-cell line associations by copy number variation of gene across cell lines
Measurement: copy number variation by microarray

High copy number (704):
HGC6.3, FRMD1, AFDN, KIF25, EXOSC1, PGAM1, ZDHHC16, KDELR1, SYNGR4, CYTH2, LMTK3, NTN5, DBP, CA11, RPL18, SPHK2, SACK1E, SPACA4, BCAT2, FUT2BP, LIN7B, C19orf73, CGB8, CGB5, CGB2,
SNAR-G2, CGB1, SNAR-G1, NTF4, CGB7, KCNJ14, GRWD1, GRIN2D, HRC, TRPM4, PPFIA3, NUCB1, FTL, BAX, DHDH, HSD17B14, EMP3, PLA2G4C, CABP5, TMEM143, ODAD1, ZNF114, CARD8-AS1, LIG1, SNAR-C3,
SNAR-C4, SNAR-A2, SNAR-A12, SNAR-C2, SNAR-C1, SNAR-A13, SNAR-C5, SNAR-A1, LHB, CGB3, RUVBL2, GYS1, TPRX1, CRX, SULT2A1, RASIP1, MAMSTR, FUT1, IZUMO1, FGF21, FUT2, SNRNP70, KCNA7, MIR4324, PLEKHA4,
PPP1R15A, ELSPBP1, CARD8, BSPH1, SELENOW, EHD2, SIGLEC16, KLK6, KLK7, KLK5, KLK4, SIGLEC11, CD37, DKKL1, TEAD2, NAPSA, KCNC3, SNAR-D, SNAR-B1, SNAR-B2, MIR3191, MIR3190, TULP2, GOLGA6L9, RPS17,
KLK8, KLK12, KLK9, KLK10, KLK11, CTU1, MEIS3, DHX34, ZNF473, BICRA, MYH14, BBC3, C5AR2, C5AR1, CCDC9, INAFM1, SIGLEC7, SIGLEC17P, CD33, SIGLECL1, IZUMO2, MIR99B, MIRLET7E, MIR125A, SPACA6,
KLK3, KLKP1, KLK2, SIGLEC8, GPR32, SNORD88C, TMEM277P, SNORD88B, SNORD88A, ACP4, C19orf48P, KLK1, MYBPC2, SYT3, LRRC4B, JOSD2, ASPDH, EMC10, NR1H2, POLD1, GARIN5A, SPIB, C19orf81, SNAR-F, SLC6A16,
NAPSB, UBE2Q2P2, KLK14, KLK13, SIGLEC9, IGLON5, MIR643, ZNF766, ZNF480, FLT3LG, GFY, PIH1D1, ALDH16A1, KASH5, SLC17A7, PTH2, PNKP, MIR4749, ETFB, LIM2, CLDND2, VSIG10L, NKG7, C19orf84, LOC100129083,
SIGLEC10, ZNF473CR, TMEM160, ARHGAP35, ZNF610, CEACAM18, HAS1, FPR1, CLEC11A, SHANK1, KPTN, ZNF541, FAM90A27P, BIRC8, MED25, PTOV1-AS1, PTOV1, FUZ, MIR150, SNORD34, RPS11, SNORD33, SNORD32A, SNORD35A, RPL13A,
SNORD35B, RRAS, PRR12, PRRG2, ZNF160, ZC3H4, SAE1, PPP2R1A, VRK3, ZNF600, ZNF611, NPAS1, ZNF880, ZNF528, ZNF83, LINC01530, MIR4751, SIGLEC6, SIGLEC12, ATF5, AP2S1, ZNF137P, ZNF701, SNAR-E, SLC8A2,
NAPA-AS1, NAPA, VN1R4, VN1R2, ZNF677, ZNF845, ZNF765, AP2A1, ZNF525, ZNF836, MIR5088, ADM5, FPR2, ZNF702P, SCAF1, NOSIP, IRF3, ZNF415, ZNF347, ZNF320, CPT1C, PPP5D1P, PNMA8B, CALM3, ZNF175,
ZNF534, NUP62, SLC1A5, FKRP, STRN4, GNG8, DACT3, PTGIR, DACT3-AS1, AKT1S1, TBC1D17, MIR4750, TSKS, ZNF577, PRMT1, ZNF808, FCGRT, BCL2L12, PRKD2, MIR320E, SIGLEC5, CCDC8, PNMA8A, LILRP2, TPM3P9,
FPR3, ZNF613, ZNF761, ZNF813, ZNF578, RCN3, ZNF17, ZNF749, VN1R1, IL4I1, NOP53, SNORD23, ZNF471, ZNF667-AS1, LILRB1, LILRB4, ZNF665, HRH3, QPCTL, SNRPD2, MIR642A, MIR642B, GIPR, EML2, EML2-AS1,
MIR330, ZNF616, TRAPPC2B, ZNF547, ZNF548, ZNF304, ZNF543, ZNF649, ZNF417, GPR4, OPA3, RTN2, FOSB, PPM1N, VASP, ZNF586, ZIK1, ZNF416, ZNF530, ZNF134, FCAR, ZNF550, ZNF773, ZNF154, ZNF551,
ZNF671, ZNF776, ZNF221, ZNF226, ZNF460, ZNF233, PEG3-AS1, PEG3, MIMT1, VSTM1, TARM1, DMPK, SIX5, LOC388553, DMWD, FBXO46, ZNF667, PCDH7, LILRA1, MIR769, PGLYRP1, CCDC61, ZNF582, NOVA2, NANOS2,
CXCL17, CNFN, LIPE, PRR19, CIC, TMEM145, MEGF8, PAFAH1B3, ZNF835, SMIM17, OSCAR, ZNF419, ZNF772, ZNF614, ZNF841, ZNF542P, ZNF350, PSG9, ERCC2, FKBP1AP1, ZNF587B, ZNF587, ZNF814, ZNF582-DT, ZNF583,
KLC3, SYMPK, POLR1G, ERCC1, HIF3A, PPP5C, ZNF321P, MYADM, ZNF211, ZSCAN4, ZNF223, ZNF222, ZNF284, ZNF234, ZNF180, ZNF229, CEACAM20, ZNF155, ZNF404, ZNF45, LOC100505715, CKM, MARK4, ZNF227, ZNF112,
ZNF235, ZIM2, EXOC3L2, BLOC1S3, ZFP28, IGFL4, IGFL2, IGFL3, DKFZP434J0226, RSPH6A, IGFL1, AURKC, ZNF805, ZSCAN1, ZNF552, LILRA2, KIR3DX1, DPRX, MYPOP, IRF2BP1, FOXA3, OSBPL2, LOC284379, CEACAM1, CEACAM8,
ZNF135, LAIR2, NDUFA3, MIR517B, MIR520G, MIR520D, MIR518A2, MIR516B1, MIR518D, MIR517C, MIR527, MIR519A1, MIR520H, MIR516A1, MIR522, MIR521-1, MIR518E, MIR518A1, ZNF544, LOC100128398, ZNF418, ZNF8, GSK3A, ERF, DUXA,
ZIM3, PPP1R13L, CACNG6, MIR935, CACNG8, LOC646862, ZNF584, CYP2A13, ZNF28, ZNF549, ZNF224, ZNF225, LOC100379224, ZNF230, IRGC, ZNF283, ZNF428, PINLYP, XRCC1, CADM4, SRRM5, IRGQ, ZNF576, ZNF575, PLAUR,
ETHE1, ZNF264, ADRM1, ZNF526, MIR1283-2, MIR516A2, LAMA5, NKPD1, CLASRP, TRAPPC6A, ZNF296, PPP1R37, GEMIN7, DEDD2, ZNF470, LILRA3, MIR519A2, NLRP5, CYP2F1, LENG1, HNRNPA1P10, CNOT3, TMC4, MBOAT7, MIR1323,
MIR512-1, MIR512-2, MIR498, MIR519E, MIR515-2, MIR515-1, MIR520E, MIR520F, MIR520B, MIR1283-1, MIR521-2, MIR520C, MIR526A1, MIR524, MIR519C, MIR526B, MIR519D, MIR518B, MIR518C, MIR525, MIR517A, MIR518F, MIR520A, MIR523, PSG7,
ZSCAN22, GRIK5, ZNF574, ZNF331, ZNF329, TFPT, PRPF31, USP29, MIR526A2, MIR516B2, TMEM91, EXOSC5, B9D2, ZNF256, C19orf18, ZNF606, ZNF432, SLC27A5, ZSCAN5B, ZBTB45, GALP, ZNF132, TSEN34, ZNF274, CACNG7,
PRKCG, CCDC97, HNRNPUL1, AXL, CEACAM22P, LOC284344, NLRP12, MIR371B, MIR371A, MIR373, MIR372, LYPD5, KCNN4, SMG9, SULT2B1, ZNF615, MIR4754, A1BG, ZNF497, A1BG-AS1, ZNF837, LYPD3, PHLDB3, ZNF444, ATP1A3,
RABAC1, CDC42EP5, LENG9, LENG8, MIR519B, POU2F2, MIR4323, LOC100505622, ZSCAN18, LILRB5, LAIR1, LILRA4, B3GNT8, ERICH4, TGFB1, DMAC2, BCKDHA, CYP2G1P, ZNF324, CEACAM7, ZNF446, ZNF579, FIZ1, ZNF628, NAT14,
SHISA7, ISOC2, UBE2S, IGSF23, PSG2, NLRP13, CD79A, LYPD4, DMRTC2, RPS19, ARHGEF1, NLRP4, ZNF787, CEACAM3, SBK3, SBK2, RELB, PSG3, TEX101, GP6, PRG1, CD177, ZNF324B, NLRP11, CFHR1,
NLRP8, LILRA5, CYP2S1, TRIM28, CHMP2A, TMEM86B, UBE2M, PPP6R1, PSG6, MIR548AN, ZNF71, CEACAM21, LILRB2, PSG4, CEACAM4, CEACAM5, TMEM150B, ZNF524, HSPBP1, APOC2, APOC4-APOC2, APOC4, APOC1P1, CYP2B6, RPS9,
CLPTM1, MIR4531, SSC5D, RPL28, TMEM190, GARIN5B, KMT5C, COX6B2, IL11, TMEM238, BRSK1, NUMBL, COQ8B, PSG11, TTYH1, CYP2A6, EGLN2, MIA, MIA-RAB4B, RAB4B-EGLN2, RAB4B, ZSCAN5A, CENPBD2P, MERTK, ZNF865,
TMEM87B, MIR4752, ZNF468, U2AF2, ZNF580, CCDC106, ZNF581, APOC1, PVR, CYP2B7P, ACTMAP, ITPKC, EPS8L1, RDH13, TNNT1, PTPRH, SYT5, TNNI3, PSG1, SNRPA, DNAAF3, MZF1, LOC100131691, CEACAM6, ZNF784,
PCAT19, APOE, CEACAM19, EPN1

Low copy number (74):
- GLI1 (GLI family zinc finger 1)
- MOXD1 (monooxygenase DBH like 1)
- TP53BP1 (tumor protein p53 binding protein 1)
- CPOX (coproporphyrinogen oxidase)
- ATP8B1 (ATPase phospholipid transporting 8B1)
- ABCC2 (ATP binding cassette subfamily C member 2)
- RABGAP1L (RAB GTPase activating protein 1 like)
- DEFA10P (defensin alpha 10, pseudogene)
- GAREM1 (GRB2 associated regulator of MAPK1 subtype 1)
- ZNF816 (zinc finger protein 816)
- ZNF816-ZNF321P (ZNF816-ZNF321P readthrough)
- MTMR9 (myotubularin related protein 9)
- CFAP46 (cilia and flagella associated protein 46)
- SLC35G2 (solute carrier family 35 member G2)
- NCK1 (NCK adaptor protein 1)
- HLA-DRB6 (major histocompatibility complex, class II, DR beta 6 (pseudogene))
- FAT2 (FAT atypical cadherin 2)
- NR2C1 (nuclear receptor subfamily 2 group C member 1)
- TNK2 (tyrosine kinase non receptor 2)
- TANGO6 (transport and golgi organization 6 homolog)
- SLC7A6 (solute carrier family 7 member 6)
- TOGARAM2 (TOG array regulator of axonemal microtubules 2)
- SETBP1 (SET binding protein 1)
- SLC7A6OS (solute carrier family 7 member 6 opposite strand)
- TFRC (transferrin receptor)
- SMPD3 (sphingomyelin phosphodiesterase 3)
- LOC100130899
- PER3P1 (PER3 pseudogene 1)
- LINC00885 (long independently transcribed non-coding RNA 885)
- MIR3914-1 (microRNA 3914-1)
- MIR3914-2 (microRNA 3914-2)
- C6orf52 (chromosome 6 open reading frame 52)
- ZFP90 (ZFP90 zinc finger protein)
- ADSL (adenylosuccinate lyase)
- DOCK2 (dedicator of cytokinesis 2)
- PRMT7 (protein arginine methyltransferase 7)
- MSI2 (musashi RNA binding protein 2)
- MS4A1 (membrane spanning 4-domains A1)
- CDH3 (cadherin 3)
- FGD6 (FYVE, RhoGEF and PH domain containing 6)
- CDH1 (cadherin 1)
- NCBP2AS2 (NCBP2 antisense 2 (head to head))
- NCBP2 (nuclear cap binding protein subunit 2)
- USP17L4 (ubiquitin specific peptidase 17 like family member 4)
- USP17L1 (ubiquitin specific peptidase 17 like family member 1)
- HHAT (hedgehog acyltransferase)
- GARIN2 (golgi associated RAB2 interactor family member 2)
- SUGCT (succinyl-CoA:glutarate-CoA transferase)
- TNRC6B (trinucleotide repeat containing adaptor 6B)
- KLK15 (kallikrein related peptidase 15)
- PALS1 (protein associated with LIN7 1, MAGUK p55 family member)
- MOB2 (MOB kinase activator 2)
- GALNT17 (polypeptide N-acetylgalactosaminyltransferase 17)
- FAM66B (family with sequence similarity 66 member B)
- EMBP1 (embigin pseudogene 1)
- ZNF705G (zinc finger protein 705G)
- ARHGEF34P (Rho guanine nucleotide exchange factor 34, pseudogene)
- OR2A7 (olfactory receptor family 2 subfamily A member 7)
- SRPK2 (SRSF protein kinase 2)
- SLCO1B3 (solute carrier organic anion transporter family member 1B3)
- FHIT (fragile histidine triad diadenosine triphosphatase)
- HSP90AB2P (heat shock protein 90 alpha family class B member 2, pseudogene)
- ARHGEF5 (Rho guanine nucleotide exchange factor 5)
- POU6F2 (POU class 6 homeobox 2)
- MUC4 (mucin 4, cell surface associated)
- RAB28 (RAB28, member RAS oncogene family)
- STK32B (serine/threonine kinase 32B)
- WASHC2C (WASH complex subunit 2C)
- AGAP4 (ArfGAP with GTPase domain, ankyrin repeat and PH domain 4)
- CCR4 (C-C motif chemokine receptor 4)
- EXOC4 (exocyst complex component 4)
- SH3GL2 (SH3 domain containing GRB2 like 2, endophilin A1)
- TRIM71 (tripartite motif containing 71)
- ASAH2 (N-acylsphingosine amidohydrolase 2)
